COL4A1 (Homo sapiens): relations recorded in curated interaction databases

COL4A1 interacts with ACHE (BioGRID/HPRD) [PMID 12524166]; APCS (HPRD) [PMID 8662978]; APP (HPRD) [PMID 9136074]; BGN (BioGRID) [PMID 19542224]; BMP3 (HPRD) [PMID 2211625]; C1QTNF1 (BioGRID) [PMID 33961781]; CBL (BioGRID) [PMID 36470425]; CD36 (HPRD) [PMID 9334230]; CD93 (HPRD) [PMID 1377218]; COCH (IntAct) [PMID 19013156]; COL16A1 (IntAct) [PMID 18804107]; COL18A1 (BioGRID) [PMID 19542224]; COL2A1 (HPRD) [PMID 9334230]; COL4A2 (IntAct/BioGRID/HPRD) [PMID 9334230, 12011424]; COL6A1 (HPRD) [PMID 9334230]; COL7A1 (BioGRID/HPRD) [PMID 9169408]; COL8A1 (BioGRID) [PMID 33961781]; COLGALT2 (IntAct/BioGRID) [PMID 28514442, 33961781]; DCAF7 (BioGRID) [PMID 37689310]; DCN (HPRD) [PMID 10382266]; DISC1 (BioGRID) [PMID 12812986]; FBLN2 (HPRD) [PMID 7500359]; FN1 (HPRD) [PMID 3997552, 9334230]; HABP2 (HPRD) [PMID 1724753]; KIFAP3 (IntAct/BioGRID) [PMID 26496610].
COL4A1 interacts with KLK6 (IntAct) [PMID 12878203]; LAIR2 (BioGRID) [PMID 33961781]; MAG (BioGRID) [PMID 2446864]; MATN2 (HPRD) [PMID 12180907]; MMP2 (IntAct/BioGRID) [PMID 28514442, 33961781]; MMP9 (IntAct/BioGRID/HPRD) [PMID 9878537, 28514442, 33961781]; NID1 (BioGRID/HPRD) [PMID 2506015, 9733643]; NID2 (BioGRID) [PMID 9733643]; OSM (HPRD) [PMID 11711546]; PDGFA (BioGRID) [PMID 8900172]; PDGFB (BioGRID) [PMID 8900172]; PLOD1 (IntAct/BioGRID) [PMID 28514442, 33961781]; PLOD3 (BioGRID) [PMID 33961781]; PXN (BIND) [PMID 15163412]; SAA4 (HPRD) [PMID 8995276]; SERPINE2 (HPRD) [PMID 8006028]; SMAD1 (HPRD) [PMID 14732718]; TGFBI (HPRD) [PMID 11867580]; TGM2 (BioGRID) [PMID 19542224]; TGOLN2 (BioGRID) [PMID 35696571]; THBS1 (BioGRID) [PMID 3571333]; TINAG (IntAct/BioGRID) [PMID 28514442, 33961781]; VHL (BioGRID) [PMID 17339318, 17700531, 21942715]; VIRMA (BioGRID) [PMID 29507755].
COL4A1 is in a complex with COL4A2 (IntAct) [PMID 1916105, 14681455, 17876790].